Organism: Homo sapiens
Source: miEAA, NPInter mature

microRNAs (20):
- hsa-miR-1182
- hsa-miR-125b-5p
- hsa-miR-126-3p
- hsa-miR-1263
- hsa-miR-150-3p
- hsa-miR-18a-3p
- hsa-miR-18b-3p
- hsa-miR-3140-3p
- hsa-miR-3154
- hsa-miR-3166
- hsa-miR-3179
- hsa-miR-423-3p
- hsa-miR-450b-3p
- hsa-miR-493-3p
- hsa-miR-509-3-5p
- hsa-miR-590-3p
- hsa-miR-624-3p
- hsa-miR-637
- hsa-miR-656-3p
- hsa-miR-944

microRNA set: THAP3
